Organism: Mus musculus
Source: TFLink, small-scale evidence

Targets (5):
- Runx1 (runt related transcription factor 1): inferred by curator [TRRUST]; PMID 17823307, 29087512
- Epb42 (erythrocyte membrane protein band 4.2): chromatin immunoprecipitation assay, inferred by curator [GTRD, TRRUST]; PMID 16800816, 29087512, 27924024
- Gypa (glycophorin A): chromatin immunoprecipitation assay, inferred by curator [GTRD, TRRUST]; PMID 14749362, 29087512, 27924024
- Erg (ETS transcription factor): chromatin immunoprecipitation assay, inferred by curator [GTRD, TRRUST]; PMID 27924024, 29087512, 21536859
- Kcnh2 (potassium voltage-gated channel, subfamily H (eag-related), member 2): inferred by curator [TRRUST]; PMID 29087512, 21536859

Transcription factor: Lmo2 (LIM domain only 2)
